Thyroid_Forberg05_80genes
Homo sapiens, GeneSigDB

Table 4 Genes with decreased expression in parathyroid adenomas (T1?T8) vs normal parathyroid (N1 and N2).

Tissue: Thyroid
Study organism: Human
Platform: affy_HG-U95Av2
Source paper: PMID 15757864, Table41

Genes (72):
ADIRF APBA2 BASP1 H1-10 TF CD226 DPT FOS HSPA2 MT1X CADM1 SLC39A8 PARVB RP11-864I4.1 ADH1C AOC3 PLAAT3 CXCL12 SELL CFD MYBPC2 GSTM1 C1S ADH1B ZFP36
RBP4 CRYBG1 AL121753.1 LRRK1 FABP4 SLCO3A1 MAOB APOD ALDH2 PIP5K1B IFITM2 CD4 IGFBP5 MYOC ERBB4 PLIN1 ADIPOQ FBLN5 CHN1 DPYD RCN1 RAMP1 MYL9 ZBTB16 PTHLH
FKBP2 CDH2 HOPX G0S2 AKR1C2 HMCES POMZP3 MYO5A CACNB2 SACS SYNM NUCB2 AQP3 CDH11 AC004381.6 FBP2 DUSP1 PPP1R12B NRG2 FEZ1 GAD1 PC
